Organism: Mus musculus
Source: singleCellBase
Tissue: Inner cell

Markers, PMID 32579737 (1):
Pou4f3

Cell type: Hair cells, Inner cell
Papers: Cell Type-Specific Expression Analysis of the Inner Ear A Technical Report
